# MP_ABNORMAL_LONG_BONE_DIAPHYSIS_MORPHOLOGY

Organism: Mus musculus
Source: MSigDB 2026.2.Mm, Mammalian Phenotype Ontology

any structural anomaly of the main or mid section (shaft) of a long bone

Members (25):
- Idua (iduronidase, alpha-L)
- Bgn (biglycan)
- Trpv5 (transient receptor potential cation channel, subfamily V, member 5)
- Ids (iduronate 2-sulfatase)
- Cbfb (core binding factor beta)
- Ptpn9 (protein tyrosine phosphatase, non-receptor type 9)
- Thra (thyroid hormone receptor alpha)
- Ifitm5 (interferon induced transmembrane protein 5)
- Gja1 (gap junction protein, alpha 1)
- Prkar1a (protein kinase, cAMP dependent regulatory, type I, alpha)
- Tmem53 (transmembrane protein 53)
- Itln1 (intelectin 1 (galactofuranose binding))
- Fos (Fos proto-oncogene, AP-1 transcription factor subunit)
- Col11a1 (collagen, type XI, alpha 1)
- Src (src proto-oncogene, non-receptor tyrosine kinase)
- Alk (anaplastic lymphoma kinase)
- Lrp5 (low density lipoprotein receptor-related protein 5)
- Fgfr3 (fibroblast growth factor receptor 3)
- Gpc6 (glypican 6)
- Gnptab (N-acetylglucosamine-1-phosphate transferase, alpha and beta subunits)
- Gsn (gelsolin)
- Il6st (interleukin 6 signal transducer)
- Sfrp2 (secreted frizzled-related protein 2)
- Ano5 (anoctamin 5)
- Ctsk (cathepsin K)

Exact source: MP:0004214
